TG(22:2(13Z,16Z)/o-18:0/18:4(6Z,9Z,12Z,15Z))
Homo sapiens, Harmonizome dataset HMDB Metabolites of Enzymes

Link: http://www.hmdb.ca/metabolites/HMDB54635
Set type: metabolite
Association: protein-metabolite associations by manual literature curation
Measurement: association by literature curation

Genes (34):
APOA1, APOA4, APOA5, APOB, APOC3, APOE, CD36, CEL, CES1, CETP, CPT1A, CPT1B, CPT2, DGAT1, DGAT2, LIPA, LIPC, LIPE, LIPF, LIPG, LPL, MGLL, MOGAT1, MOGAT2, MOGAT3,
MTTP, P4HB, PLB1, PNLIP, PNLIPRP1, PNLIPRP2, PNPLA3, PNPLA4, SLC27A1
